microRNA set: Gid4
Species: Mus musculus
Database: miEAA, miRTarBase mature

microRNAs (17):
mmu-miR-342-3p mmu-miR-677-5p mmu-miR-30e-5p mmu-miR-301b-3p mmu-miR-344b-3p mmu-miR-505-5p mmu-miR-590-5p mmu-miR-361-5p mmu-miR-465a-5p mmu-miR-425-5p mmu-miR-21a-5p mmu-miR-3965 mmu-miR-335-3p mmu-miR-465c-5p mmu-miR-1199-5p mmu-miR-3063-3p mmu-miR-465b-5p
